Synthesis of (16-20)-hydroxyeicosatetraenoic acids (HETE)
Homo sapiens, Harmonizome dataset Reactome Pathways

Link: http://www.reactome.org/PathwayBrowser/#/R-HSA-2142816
Set type: pathway
Association: protein-pathway associations from curated pathways
Measurement: association by literature curation

Genes (9):
CYP1A1 CYP1A2 CYP1B1 CYP2C19 CYP2C8 CYP2C9 CYP2U1 CYP4A11 CYP4F2
